Organism: Gallus gallus
Source: Gene Ontology annotations
Aspect: cellular component
Further genes annotated only to more specific terms: 596
Evidence codes: EXP inferred from experiment; IBA biological aspect of ancestor; IDA direct assay; IEA electronic annotation; ISS sequence or structural similarity

Genes annotated directly (16):
- AGRN (agrin): located in, EXP PMID:11161480; IDA PMID:7852425; IEA; ISS | is active in, IBA
- ALDH1A1 (aldehyde dehydrogenase 1 family member A1): located in, ISS
- ATP1A3 (ATPase Na+/K+ transporting subunit alpha 3): located in, ISS
- CBLN2 (cerebellin 2 precursor): is active in, IBA; IEA | located in, IEA
- CYFIP2 (cytoplasmic FMR1 interacting protein 2): is active in, IBA; IEA | located in, IEA
- DSCAM (DS cell adhesion molecule): is active in, IBA | located in, IDA PMID:18216854; IEA
- DSCAML1 (DS cell adhesion molecule like 1): located in, IDA PMID:18216854; IEA | is active in, IBA
- GAP43 (growth associated protein 43): located in, EXP PMID:9813098; IEA
- GPC4 (glypican 4): is active in, IBA; IEA
- GRIN2B (glutamate ionotropic receptor NMDA type subunit 2B): located in, ISS
- HAPLN1 (hyaluronan and proteoglycan link protein 1): is active in, IBA; IEA
- MAGI3 (membrane associated guanylate kinase, WW and PDZ domain containing 3): is active in, IDA (part of retina) PMID:20219992
- PCLO (piccolo presynaptic cytomatrix protein): located in, IEA; ISS
- PSEN1 (presenilin 1): located in, EXP PMID:16046145; IEA
- SDK1 (sidekick cell adhesion molecule 1): is active in, IBA | located in, IDA PMID:12230981; IEA
- SDK2 (sidekick cell adhesion molecule 2): is active in, IBA | located in, IDA PMID:12230981; IEA

Genes annotated directly: located in, IEA (184):
A0A8V0X5B8, A0A8V0Y343, A0A8V0Y409, A0A8V0YC00, A0A8V0YJG8, A0A8V0ZI40, ACHE, ADORA2A, APBB1, APP, ARR3, BSN, C22orf39, CACNA1E, CACNB4, CADPS, CADPS2, CAMK2N1, CDH2, CEP89, CHAT, CHRNA1, CHRNB1, CHRND, CHRNG,
CNR2, COX16, CPLX3, CPLX4, CRHBP, CTBP2, CTNNB1, DENND1A, DGKI, DLG1, DLGAP3, DLGAP4, DNAJC6, DNMBP, DRD1, DRD3, DVL1, EPS8, FARP1, FMR1, GABRB2, GABRQ, GAD2, GLRA1, GOPC,
GPIHBP1, GRID2, GRIK4, GRIN3A, GRM2, GSG1L, GSG1L2, HCRT, HIP1, HRH1, HTR1B, HTR1D, HTR1E, HTR1F, HTR4, HTR5A, HTR6, HTR7L, HTT, IGSF11, IL1RAPL2, ITGA3, ITSN1, KCNAB2, KCNB1,
KIF1A, KIF1B, KPNA1, LAMA5, LGI1, LOC101747868, LOC107050760, LOC415414, LOC417192, LOC422929, LOC769223, LRFN2, LRRK2, LYPD1, LYPD2, MACO1, MAGI2, MAPK8IP1, MGLL, MUSK, MYO7A, MYO9A, NETO1, NETO2, NLGN1,
NLGN3, NLGN4, NMNAT2, NOS1, NPR2, NR3C1, OLFM2, OLFM3, OMP, OPHN1, P2RX7, PACSIN1, PARK7, PDLIM4, PHACTR1, PI4K2A, PICK1, PLAA, PMCH, PPP1R19B, PPP1R19L, PPP1R9A, PRSS12, PTPRD, PTPRS,
PVALB, RAPSN, RGS12, RGS17, RIC3, RIMBP2, RIMS1, RIMS2, RIMS3, RIMS4, SAMD4A, SARM1, SEMA4B, SEPTIN2, SH3KBP1, SHISA9, SLC17A8, SLC1A2, SLC1A3, SLC30A3, SLC4A10, SLC8A2, SLC9A5, SLC9A6, SLITRK1,
SNAP23, SNAP25, SNAP47, SNCA, SNCB, SRGAP3, SRPX2, STON1, STON2, STX1A, SYN2, SYT10, SYT6, TBC1D24L, TH, THL, TOR1A, TRAPPC4, TSC2, TSPOAP1, UNC13A, UNC5C, USP14, UTRN, VAMP1,
VAMP2, VAMP3, VAMP7, VPS35, VPS54, VWC2, VWC2L, WASF1, WHRN

Genes annotated directly: is active in, IBA | located in, IEA (15):
ADORA1, C1QA, CADM1, DMD, DTNA, FAM107A, FBXO45, ITGB1, ITGB3, KCNA1, LIN7C, MAP1S, PTPRN, SLC6A4, SPG11

Genes annotated directly: is active in, IBA (64):
A0A8V0ZMJ5, A0A8V0ZX27, ACAN, ACTB, ACTG1, ACTG1L, ADORA3, ANK3, BCAN, BEGAIN, C1QL1, C1QL2, C1QL3, C1QTNF3, CBLN3, CHRM2, CHRM4, CHRM5, CNIH2, CNTN4, CNTN6, CNTNAP1, CNTNAP2, CNTNAP4, CNTNAP5,
CPEB1, CPEB2, CPEB3, CPEB4, CYFIP1, DNM1, DNM3, DOC2B, EGFLAM, EXOC4, GIT1, GPC1, GRIN1, HAPLN2, HAPLN4, HRH3, HRH4, KIDINS220, LOC112533511, LOC427545, LOC428525, MAP1A, MAP1B, MX1, NCAN,
PCDH15, PCDH8, PLCXD3, RPH3A, RPH3AL, SLC5A7, SNTB2, SORBS2, SYAP1, SYT11, SYT4, SYT7, TIAM2, VCAN

Genes annotated directly: is active in, IEA | located in, IEA (5):
GABRB3, CBLN1, LRP4, MPDZ, SLC1A1

Genes annotated directly: is active in, IEA (98):
A0A8V0Z2H4, A0A8V0ZSH6, ABLIM3, ACTC1, ADD1, ADORA2B, AKR1A1, AP1M1, AP2B1, AP2S1, ARPC1A, ARPC2, ARPC5L, BRINP1, CA10, CDH10, CDH11, CDH6, CHRNA2, CHRNA3, CHRNB2, CHRNB4, CLU, CNNM2, CNTN1,
CORO1B, CPNE7, CRELD1, DAB1, DMTN, EEF1A2, EIF2S1, EIF3B, EIF3D, EIF3I, EIF5B, EIF6, ELFN2, FAM171B, FBXL20, FGA, FGB, FZD4, GNAT2, GNAZ, GNB1, GNB4, GNB5, GPR37, HNRNPA0,
HNRNPA1, HNRNPLL, HNRNPUL1, IL1RAP, ITPR1, LOC101749377, LRIT1, NPTX2, NTN1, NUFIP1, NWD2, OGT, PDE10A, PPA2, PPFIA4, PPM1H, PPP2CA, PPP3R1, PRKAR1A, QKI, RPL13, RPL15, RPL19, RPL21, RPL23,
RPL23A, RPL37, RPL5, RPL6, RPL7, RPLP0, RPS10, RPS15A, RPS2, RPS20, RPS26, RPS28, RPS3A, RPS7, RPSA2, SLC6A11, SNX14, TAGLN3, TDRD1, TDRD5, TPD52, WASF2, YBX1

Genes annotated directly: located in, ISS; IEA (5):
- TENM2 (teneurin transmembrane protein 2)
- ARC (activity regulated cytoskeleton associated protein)
- CALB2 (calbindin 2)
- ARL8A (ADP ribosylation factor like GTPase 8A)
- OLFM1 (olfactomedin 1)

Complexes and other annotated entities (8):
- Muscle-type nicotinic acetylcholine receptor complex, alpha1-beta1-delta-gamma: located in, IEA
- Neuronal nicotinic acetylcholine receptor complex, 2xalpha4-3xbeta2: located in, IEA
- Neuronal nicotinic acetylcholine receptor complex, 3xalpha4-2xbeta2: located in, IEA
- Neuronal nicotinic acetylcholine receptor complex, alpha3-alpha6-beta2-beta3: located in, IEA
- Neuronal nicotinic acetylcholine receptor complex, alpha3-alpha6-beta4: located in, IEA
- Neuronal nicotinic acetylcholine receptor complex, alpha7: located in, IEA
- Neuronal nicotinic acetylcholine receptor complex, alpha9: located in, IEA
- Neuronal nicotinic acetylcholine receptor complex, alpha9-alpha10: located in, IEA

GO term: synapse
The junction between an axon of one neuron and a dendrite of another neuron, a muscle fiber or a glial cell. As the axon approaches the synapse it enlarges into a specialized structure, the presynaptic terminal bouton, which contains mitochondria and synaptic vesicles. At the tip of the terminal bouton is the presynaptic membrane; facing it, and separated from it by a minute cleft (the synaptic cleft) is a specialized area of membrane on the receiving cell, known as the postsynaptic membrane. In response to the arrival of nerve impulses, the presynaptic terminal bouton secretes molecules of neurotransmitters into the synaptic cleft. These diffuse across the cleft and transmit the signal to the postsynaptic membrane.
Identifier: GO:0045202
Synonyms: synaptic junction
Parent terms: is a cell junction
Child terms with annotated genes: neuromuscular junction (50); excitatory synapse (28); inhibitory synapse (4); synaptic membrane (267); ribbon synapse (15); Schaffer collateral - CA1 synapse (52); glycinergic synapse (4); dopaminergic synapse (11); presynapse (350); postsynapse (444); glutamatergic synapse (293); cholinergic synapse (9); GABA-ergic synapse (56); neuron to neuron synapse (211); perforant pathway to dendrate granule cell synapse (1)
